# WRKY42 (AT4G04450)

Organism: Arabidopsis thaliana
Source: AGRIS AtRegNet

Confirmed direct targets, activated, PMID 25733771 (1):
- PHT1;1 (phosphate transporter 1;1)

Confirmed direct targets, repressed, PMID 25733771 (1):
PHO1
